# Dermatofibrosarcoma

Organism: Homo sapiens
Source: Harmonizome dataset DisGeNET Gene-Disease Associations
Set type: disease
Association: gene-disease associations curated from genetic association studies
Measurement: genetic association by data aggregation from genome-wide association and other genetic association studies

Genes (75):
- LPAR3 (lysophosphatidic acid receptor 3)
- COL1A1 (collagen type I alpha 1 chain)
- PDGFRB (platelet derived growth factor receptor beta)
- COL6A3 (collagen type VI alpha 3 chain)
- MSH2 (mutS homolog 2)
- CCN2 (cellular communication network factor 2)
- PRKCA (protein kinase C alpha)
- PDGFD (platelet derived growth factor D)
- CD38 (CD38 molecule)
- CDK4 (cyclin dependent kinase 4)
- MME (membrane metalloendopeptidase)
- OXER1 (oxoeicosanoid receptor 1)
- APOD (apolipoprotein D)
- CTAG1A (cancer/testis antigen 1A)
- GPR4 (G protein-coupled receptor 4)
- ADA (adenosine deaminase)
- TGFB1 (transforming growth factor beta 1)
- MTOR (mechanistic target of rapamycin kinase)
- STAT3 (signal transducer and activator of transcription 3)
- NTRK1 (neurotrophic receptor tyrosine kinase 1)
- SNAI1 (snail family transcriptional repressor 1)
- MMP11 (matrix metallopeptidase 11)
- PGR (progesterone receptor)
- MRGPRX3 (MAS related GPR family member X3)
- NTRK3 (neurotrophic receptor tyrosine kinase 3)
- S100A1 (S100 calcium binding protein A1)
- ACTB (actin beta)
- GPR151 (G protein-coupled receptor 151)
- PDGFRA (platelet derived growth factor receptor alpha)
- GPR65 (G protein-coupled receptor 65)
- CDKN2A (cyclin dependent kinase inhibitor 2A)
- PTEN (phosphatase and tensin homolog)
- LGR6 (leucine rich repeat containing G protein-coupled receptor 6)
- VCAN (versican)
- POSTN (periostin)
- EIF4EBP1 (eukaryotic translation initiation factor 4E binding protein 1)
- TLE1 (TLE family member 1, transcriptional corepressor)
- ESR1 (estrogen receptor 1)
- CTNNB1 (catenin beta 1)
- GPRC6A (G protein-coupled receptor class C group 6 member A)
- PDGFB (platelet derived growth factor subunit B)
- AKT1 (AKT serine/threonine kinase 1)
- MAP3K7CL (MAP3K7 C-terminal like)
- TP53 (tumor protein p53)
- KIT (KIT proto-oncogene, receptor tyrosine kinase)
- MIB1 (MIB E3 ubiquitin protein ligase 1)
- DES (desmin)
- PTK2B (protein tyrosine kinase 2 beta)
- STAT5A (signal transducer and activator of transcription 5A)
- TGFBR2 (transforming growth factor beta receptor 2)
- S100B (S100 calcium binding protein B)
- CD34 (CD34 molecule)
- TFE3 (transcription factor binding to IGHM enhancer 3)
- CCND1 (cyclin D1)
- OMD (osteomodulin)
- ERG (ETS transcription factor ERG)
- ERCC2 (ERCC excision repair 2, TFIIH core complex helicase subunit)
- MRGPRX4 (MAS related GPR family member X4)
- ABCG2 (ATP binding cassette subfamily G member 2 (JR blood group))
- ERCC5 (ERCC excision repair 5, endonuclease)
- VIM (vimentin)
- MRGPRX1 (MAS related GPR family member X1)
- INSR (insulin receptor)
- NES (nestin)
- TP73 (tumor protein p73)
- FZD4 (frizzled class receptor 4)
- CTAG1B (cancer/testis antigen 1B)
- EGFR (epidermal growth factor receptor)
- AR (androgen receptor)
- ETV6 (ETS variant transcription factor 6)
- CD274 (CD274 molecule)
- F13A1 (coagulation factor XIII A chain)
- MDM2 (MDM2 proto-oncogene)
- USP6 (ubiquitin specific peptidase 6)
- MKI67 (marker of proliferation Ki-67)

Link: https://www.disgenet.org/browser/0/1/0/C0206647
